# USF2 (upstream transcription factor 2, c-fos interacting) (part 4 of 7)

Organism: Homo sapiens
Source: GTRD 20.06
Method: at least one ChIP-seq meta-cluster of the factor in the promoter, -1000 to +100 bp from the transcription start site

Bound genes, continued:
CENPM, MIR33A, CHTOP, SLC16A1, CBLL1-AS1, RNA5SP481, YEATS4, BMP4, ZBED3, RORA, GGH, POLR2J, GIMAP4, ENSG00000259164, ENSG00000140650, LDAH, SEC22A, TPPP3, WTAP, AC002310.4, ENSG00000267952, SMURF1, MGC12916, ENSG00000271361, FUCA2,
ZMYM2, MTFP1, MPZL1, ZNF71, GANC, ENSG00000234678, FAM131A, MACIR, TNFRSF21, DUSP1, GAK, ETFDH, KCTD16, AC018690.1, ZNF345, TMEM167B, IPO9, HILPDA, FAUP4, CSMD1, DHPS, ENSG00000279069, AC100793.2, EIF4G1, RASGRF2,
DMC1, JUND, ENSG00000279212, LOC730098, CSAD, RLIG1, GRWD1, GCH1, GMCL1, MTTP, LINC03051, MRGBP, AC007950.1, ENSG00000230084, ENSG00000258658, KYAT3, CTIF, SLFN13, TMEM38B, TCTN2, C9, LINC02749, RN7SL446P, MIR4531, MAZ,
ZMAT5, MAFA, VSIG10, SLC45A4, C1S, IGHV7-81, KCNK5, ZNF568, ENSG00000230216, ARFRP1, LOC124903852, AC007405.3, ENSG00000235042, NIPA1, TIE1, ZIM2, ITCH, MIDEAS, FAAP100, TWF2, GBGT1, SCRN1, RNF138, ENSG00000264920, NR4A3,
FAM90A1, TNFRSF10D, C2orf76, ENSG00000256500, CTBP1, CAMK2D, OSBP2, PLPPR3, LINC03143, NEURL4, PODNL1, CMTR2, ANKRD11, STOML2, GABRD, HNF4G, MOCS1, HR, CTC1, RNF7, AL360268.1, TMEM47, SH2D7, ATXN7L3B, ENSG00000278863,
BDKRB1, ALDH3B1, ENSG00000260572, F11R, NUP50-DT, CDS2, DCDC2B, SEPTIN7-DT, RNF182, MIR299, ENSG00000226900, MRPL57, LRCH1, ENSG00000212978, HES7, C9orf85, AC080188.1, DNM2, FER, TMEM64, LIN37, DBP, DNPH1, AC078846.1, RASGEF1A,
DLX2, PRPH, ELAPOR1, TMEM9B, RASSF1-AS1, ENSG00000259409, ANK2, DSCR9, ZNF500, TCP11, ABTB2, PDE7A, ATG4A, GMFB, AC136475.5, ENSG00000215838, ATG9A, AMMECR1L, COG1, SPMIP8, MAFG, ENSG00000275381, GPR155, ZNF436, GPR19,
AC087521.1, EZH2, PPFIA1, MIR185, ENSG00000256342, VPS9D1-AS1, ENSG00000246323, AC112220.2, ZNF597, PTCD3, AP005137.2, RHOQ, AGAP1, TIMCC, TMED2, ENSG00000233304, GLDN, RGL2, ENSG00000248861, ABI1, SAMM50, PPARA, MIR4512, PPT2-EGFL8, PCCA,
MRPS14, DCAF8, SYCP3, UBE2D3, APBA2, LCP2, AL358790.1, COX6B1, TRIM32, ENSG00000248668, DTX4, SCAANT1, TMEM198, GAMT, MED29, ICAM1, AIFM1, SUGT1P4-STRA6LP, ENSG00000255292, ENSG00000232098, RGS9BP, RNVU1-27, GUF1, C19orf38, AC015813.4,
EIF4B, EIF2S2, LRRC45, BPHL, RN7SL498P, AL137802.1, NABP1, GPR176-DT, LOC124900521, ERCC6L, CLCC1, INVS, EBI3, HSPA5-DT, PGBD5, PDE4A, ENSG00000166104, H2AC21, ZNF414, CLTA, POFUT4, ENSG00000265469, PUSL1, LRRC75B, GPR3,
TIMMDC1, MRPS31, ENSG00000279220, ENSG00000250258, MINAR1, CBX3, DPY19L2P3, DNAI2, ZFP64, TTC9B, REXO5, CNIH4, MAF, EIF4H, CIMIP5, TRMT44, ZNF44, RPS21-DT, CCAR1, ATF2, STAU2, TK2, DISP2, NOP10, NOP58,
ENSG00000264545, ENSG00000237054, EVPL, GET4, AC015936.2, SSB, ENSG00000278952, ENSG00000256950, PIGX, IGF2BP3, SEC14L4, ENSG00000272772, LRRC24, RAB3A, DLEC1, SEC61G, AC104985.2, FYTTD1, RCOR2, CSPP1, LINC00592, TESPA1, CDC42SE1, ENSG00000232065, XPA,
ENSG00000271576, TMOD3, TSSK6, ADAM10, LRRC8B, NACC2, CNPY1, TXNRD3, SENP5, KIF14, NVL, FLCN, RNA5SP152, ACRBP, ST6GALNAC2, DDX50, SLC9A6, HPS6, TPRN, RGN, ANKHD1-DT, PPP4R2, RPL8P5, SLC35A2, TMEM235,
ATP2A3, ROCK1, SLC9B2, ZNF230, SLC50A1, AAR2, TBC1D13, SARM1, RN7SL3, MRPL27, C11orf91, SPEF2, TCEAL7, RARG, AC023830.2, MEGF6, MRE11, ENSG00000139323, AC092279.1, AC114803.1, PPP1R15A, BMF, ABHD14A, ENSG00000224043, ISCU,
CUL9, BPIFB1, LYPD1, MAGOH, AC009570.1, SLC6A4, EGILA, RPS10P5, HEG1, AF111169.2, APH1A, TIMM17B, CALB1, NADK2, MAPK6-DT, SPATA33, ZNF584, PSMC4, KPNB1, KCNH2, ENSG00000259353, TEX261, ARL8A, TARDBP, C1orf54,
ARMC5, ABL1, SKAP1, CENPW, TMEM245, ENSG00000279504, NSL1, TPM3, TMCO4, PSMC3, ENSG00000240919, CBX4, PSTPIP1, CIZ1, SNORD42B, GPR199P, LINC00690, PRR5-ARHGAP8, MFSD8, CSF1, RBM48, IFT52, CCHCR1, TBP, RNU5E-6P,
NAA20, RAB6A, FUNDC1, UBB, PCMTD1, CERS2, KLHL20, ENSG00000248717, SNX10-AS1, UBE2I-AS1, COMMD10, MIR4453HG, POLN, BSCL2, PRTG, ST3GAL6, ACE3P, SENP6, ROGDI, MTCO2P34, FADS1, TMEM63A, H2BC14, AC145124.1, AC008799.2,
NRL, MTMR8, ETNPPL, LINC00934, ENSG00000226664, IARS1, ARL10, PROC, AC008115.1, AC073957.1, VARS1, AC090912.1, ZEB1-AS1, GPHRB, COIL, PRDM16, ENSG00000236677, LOC105379230, MRPL20-AS1, TOM1, PFDN2, EXOSC9, GNE, SHC2, CKAP2-DT,
RNF121, ENSG00000237637, PHC2, SLC4A1, SERINC4, PDPK1, AIG1, PTPRN, RCBTB2, SAMD10, TCEAL1, CAVIN3, AL592071.1, CXCR6, LOC100287792, FSD1, AL034374.1, TMEM204, MAT1A, STRADB, ZP3, RNU2-33P, ARHGAP18, DNAAF4-CCPG1, HLTF,
MIR6821, EBNA1BP2, NUDT8, CACYBP, TECPR2, ACTN1-DT, ENSG00000260493, TMEM167A, PRKG2-AS1, ZNF652, PHLDA1, AC025048.1, HSD11B1, SCARNA13, C7orf25, CBX8, MEF2A, VEPH1, RAET1G, RPTOR, PHF23, DOCK8, RNF32, ZFP62, RABEP2,
LOC101928893, ZBTB44-DT, LINC02324, KBTBD6-DT, ELAC2, LINC02482, PIK3CA, ZNF211, MIR641, THOC3, RPL23AP36, ZEB1, FDXR, SLC4A10, ATP7A, NIF3L1, ZNF407-AS1, SHMT1, PCNX1, ENSG00000256030, MIR22HG, ENSG00000250529, ORMDL1, ZFYVE28, ZNF596,
MAPRE3, UBE2E2-DT, FAM241A, AC129510.1, TTC16, NFX1, LOC124907760, ENSG00000215237, GRIK3, SNAPIN, PPM1B, CASP8, EFL1, TPI1P2, ACAP3, BRAP, CSRNP2, ENSG00000215067, NDUFB7, BROX, ENSG00000279455, POP4, PTS, STXBP5L, STK26,
SACK1D, DYNLT1, ZNF594-DT, EMD, PCM1, FHIP2B, CSGALNACT2-DT, POM121C, HOXA1, AP2M1, LRRC2, CFAP53, FNTB, MR1, SVIL, MYC, FLYWCH1, CTBS, RPL13P2, MICU2, ATF3, TPP2, CASZ1, RNASE4, ENSG00000166272,
ZSCAN26, SIL1, UNC13D, ENSG00000231471, NR5A1, MOK, PRMT3, DPH1, NECAP1, LINC02577, SEMA3E, MIEF1, EPS15-AS1, DENND5B-AS1, CCDC162P, KCTD10, ZFC3H1, RELT, ADGRG1, AATF, COX6B2, CDK5R1, BX323046.1, NRXN2, DNTTIP1,
MIR7977, USP53, MIR3945HG, XIAP, ENSG00000261823, UCA1, ASPH, SNX1, MIR193A, DUSP6, ENSG00000260874, MIR4434, PDSS2, PSMA1, LINC02684, SDCBP, RHCG, MYT1L, EXOC2, AL162497.1, SAXO4, SDF2L1, ALOX5, PCTP, NUFIP1,
PAK3, ENSG00000235746, ZBTB9, ZNRF3-AS1, THRAP3, SLC39A12-AS1, LYNX1, ACSL3, TNRC6B, MAP7, TERT, RASAL2-AS1, ENSG00000234076, STX8, AC015563.2, ESRRG, PDCL3, AL121992.2, PABPC1L, ENSG00000141858, BCL2, SMIM47, SF3B4, PEX12, LINC00652,
RPS4Y1, NSUN5P1, ATMIN, PARAIL, VPS13D, MT-RNR1, ENSG00000268061, H2AC17, LINC02611, COMMD3, SMG7, ITGA6, MIR4634, STPG1, ADCK5, GJB6, RASSF8, COL23A1, ENSG00000273154, MOSPD3, CCNL2, SMNDC1, LINC00240, AL157400.5, TMC1,
FOCAD-AS1, CIB1, LDB1, ICE1, GPRC5D-AS1, CLUHP3, CINP, AC005740.4, FRG1-DT, TEX14, MAPKBP1, ADCK2, LOC102723544, CPT1B, AC022509.4, TLK2, ENSG00000267676, TMEM101, TSR1, ENSG00000116957, ARK2C, FECH, CCNC, PEX6, PTK2,
TNS4, EIF4E3, PPM1E, DKK1, NUDT16-DT, ENSG00000231207, TES, MFSD1, PRKD3-DT, MX2, RTL5, AC020934.2, NRN1, PTPRE, MBOAT2, SHCBP1, AC026202.3, SEPTIN7P9, ENSG00000271538, ZNF322, FBXO32, SCAP, ZNF106, TBC1D19, SLC22A16,
ZNF654, ENSG00000241690, CLN8-AS1, ENSG00000262801, LINC02069, ANXA9, TRPC4AP, ZSCAN16-AS1, AC004803.1, UBE2D4, ENSG00000272086, IFT20, ASAH1, ALMS1, ITGB1, MAP1A, ENSG00000226220, SUSD6, OBSCN-AS1, RAD21-AS1, ADAMTSL4, ARIH2OS, SLC25A4, CCDC47, LINC01960,
FLNA, STARD4, HAR1B, ENSG00000171714, RPL31P29, PEX14, MYO1D, PTPDC1, ZNF84, OSGEPL1, RPL35, HMBOX1, NAXD, CCDC38, LINC02290, GPS2, ENSG00000249249, KAT5, LINC00921, SERPINB8, LNC-LBCS, RNF157-AS1, ENSG00000227540, ENSG00000228027, RBM47,
WDR83OS, COMMD5, VPS9D1, DTX3, POLR2J3-UPK3BL2, MYO7A, MBD4, DELE1, DOHH, PSMD6-AS1, TFIP11-DT, EIF3D, BAMBI, SAMD14, CERK, FGG, ZNF574, TNIP2, LOC101926907, PIGR, CCNE2, ENSG00000255465, DHX8, GLT8D2, ENSG00000263343,
PLCE1-AS1, YPEL3, UAP1L1, BAG1, TDH, MCRIP2, REEP5, PTMA, PRPF8, TMEM41B, ULBP2, AP001626.1, TPM2, AC137630.3, SF3A1, PNMA3, EME2, SLC12A2, GPATCH3, PLOD3, TXN2, HID1, HDGFL2, ENSG00000169084, ENSG00000229672,
ENSG00000243024, ENKD1, ENSG00000230570, MLX, DRC9, MTMR3, PTEN, ACOT6, AC005225.2, DHX32, EYA3, HMGA1, PADI4, EHD4, TTC39C, MIR5787, AC108448.1, H2AC13, PEX7, TMEM120A, TNPO1, PPP1R35-AS1, ENSG00000216624, ARTN, TRIP12,
GTPBP4, AL049629.1, ENSG00000260669, CPOX, SMARCD3, TRIM5, GADD45B, CCL27, AC008403.3, AC092431.1, SSH3, RAB33B-AS1, TSPAN4, NHEJ1, ZBED1, LOC101927702, AMDHD1, NUP54, AP003064.1, REXO4, CTRB1, TIMM8A, MRPL43, HOXC6, DENND1A,
LIMK1, BICDL1, KRT13, RIPOR2, CCDC30, GADD45G, AL358933.1, MYO9A, SLC15A4, WNT5B, TRIM21, RBM12, ACAD8, LOC105375924, SLC37A2, FAM171B, AP000757.2, PRMT7, LRRC37A11P, AC005920.1, EP400, PNLIPRP2, EHBP1L1, QSOX2, TJP1,
ENSG00000260778, ENSG00000223768, ENSG00000186854, THOP1, AK3, WDR31, ENSG00000197943, SLC66A1, RTF2, CYP2T1P, SCAI, EN2, TOR4A, ESPL1, SORBS2, MAP3K7CL, SEC16A, CD151, EEIG1, MIR4530, PTGS1, HOXB-AS3, METTL17, ARHGEF11, ENSG00000255663,
DDX51, MIR7848, DAXX, RAB5B, ABITRAM, SNW1, DNAJA2-DT, ENSG00000250860, MMS19, SMCR8, EFCAB5, AC108449.2, ATP6V0D1-DT, LINC01291, PDGFRA, TUBA4A, LOX, ARMC8, DDB1, RNU12, GINM1, H2AC16, AC087501.3, TRIM39, EIF4G3,
MIR545, AC007861.2, CIMIP6, ZNF772, PRKCZ, EIF3I, INTS6L, NPIPB2, NPBWR2, TTK, INO80C, AC037441.2, VDAC2, RN7SL198P, ATP6AP2, TTLL4, ACP7, ADAMTS10, AC087623.2, DHDDS, LRP10, UQCC3, ENSG00000234932, AL050338.1, EML2,
AC104472.1, ESYT2, RAB11FIP1, ROBO3, LAS1L, SLC27A1, ENSG00000279322, FDXACB1, ENSG00000228144, DNAH17, ENSG00000250942, AJUBA, NBDY, RPS11, ATP1A4, FAM20C, SLC17A5, ENSG00000124224, SNRPN, HOXD9, NCAPG2, SACM1L, MPP1, ENSG00000277828, EXOC1,
CELA2B, RPL26L1, FTH1, TMEM115, LRIG2-DT, BBS12, ADAMTS9-AS2, GASK1B-AS1, AC011450.1, C11orf68, KMT2E, TNIK, PHIP, COX7A2L, MC5R, RN7SKP119, CHMP3, LCORL, PEDS1, GRM6, ZNF670, ITGB3, FGFRL1, IGHMBP2, CLDN6,
MESTIT1, H1-4, FARSA-AS1, AL359182.1, LIN52, PSMB4, NDUFS1, GAREM2, ADAP1, PAWR, SGPP1, CD109, TRBJ2-7, PLCL2, DIS3L2, RAP1GDS1, MRPL17, HMGB2, ATXN7L3, SDF2, UBE2Q1, HIPK1-AS1, AC103724.3, LCMT1, HCRTR1,
ZNF528, LST1, SMPD4, BAZ1A, RPS15, XPO1, LOC124904522, ENSG00000273179, PARVB, CDKN2A, WDR41, COX16, ENSG00000242147, PRPF19, AC110285.6, MGMT, B4GALT6, HAND2, ATOH8, AC008543.5, TAX1BP1-AS1, FTSJ1, QPCTL, GOT1L1, PLEKHO2,
ENSG00000229766, PHTF2, TMEM181, KCTD9, ETV7, ARHGEF2-AS2, UBE4A, AHNAK, MRPL53, TRDV2, CCNB2P1, BMP8B, NR4A2, GIT2, ZDHHC2, CREB5, MRPS5, METTL23, ZNF280D, BNIP1, ZNF18, HMGN1P6, APRT, AC018552.3, DHRS13,
ENSG00000260774, ENSG00000152926, PHYHD1, MIR34C, CD27-AS1, AKAP2, ENSG00000258311, GNAQ, CC2D1B, MYO10, AC117383.1, SPTY2D1, METTL21A, NUDT16L2P, ENSG00000259700, FNIP2, ENSG00000255054, MYCN, MADCAM1, ENSG00000225173, SLC68A1, ENSG00000274414, ST20, INSIG1-DT, VSIG10L,
TNFRSF1A, TIMP2, DNPEP-AS1, ENSG00000187172, ENSG00000257921, CYP17A1, MLF1, TAPT1-AS1, PGAP4, AP000282.1, AL392172.1, LILRP2, AL357314.1, AURKAIP1, DDN, CHRM1, GRAMD1B, RPL28, ARHGAP11A, IGDCC4, MTUS1-DT, ENSG00000228426, PSMB1, H4C6, QRFP,
TMSB4X, RSRC1, ZC3H8, LOC101929566, PLCG1, CENPU, HMGCL, EPHX4, ZDHHC3, CAPN10-DT, ELOVL1, GTF2IP12, WDR43, ITPK1, ENSG00000230910, L3MBTL3, CLIC4, BYSL, LY9, RIPOR3, EIF2AK3, PPP4R1, ENSG00000197536, ENSG00000262471, AC073508.3,
AC079336.1, LINC02449, DNAAF1, AC134349.1, WNT7A, ENSG00000204860, KRT18P55, AC068205.2, BDNF, LOC101929494, ENSG00000272645, SLC26A6, RCL1, ZNF213, SLC8B1, UFL1, LSM10, OST4, RPL37A, ZRANB2-DT, EGR1, MIR4643, TRAPPC12, ALAS1, MIR212,
MYPN, SDHAF2, FHIP1B, PACRG, RAB18, ATF7, ATP6V1H, MIR4703, GFM2, AC067930.1, FNBP1, LINC00954, CENPA, MRPL28, PSMA2, GPD1L, GHR, ETF1, FBLN2, LRRC37B, WFDC12, SH3BP2, MT-TY, EIF4G2, MRPL11,
PYGO2, ETV2, PIK3C2B, PCOLCE, SIPA1, SDCBP2, KLF13, TBC1D4, EXD2, ENSG00000244573, LINC02870, SH2B3, LINC01569, ZNF75A, CD2AP, SLC25A12, RPL10, TARS1, CR2, PLRG1, GYS1, IQGAP2-AS1, RNF216P1, SRL, AFG2A,
KIF3B, ARL9, OSTM1, AC003982.1, ENSG00000237352, ZKSCAN8, ACTL8, AC010325.2, ENSG00000237980, ECH1, STARD5, LINC01767, FYRD1, ZNF839, ENSG00000258457, PCOTH, CGREF1, FGR, NRBP2, ZNF473CR, MDK, EMC7, KDM5D, ENSG00000234556, SCN9A,
PAPSS2, ENSG00000176912, CIAPIN1, SPECC1L-ADORA2A, IK, CPNE2, RNU6-728P, RC3H1-DT, ENSG00000273270, LOC100996437, AC099508.1, NDRG3, ENSG00000204060, ZNF836, NAGPA-AS1, ANXA2, EXD3, ENSG00000267321, ABHD2, LINC03040, HACL1, CEP85, VTN, IRAK4, STIL,
PARP12, CD74, GPSM3, DHX29, FADS2, AP001160.2, LOC100128770, ANKRD10, PEX11G, LOC100288416, CHTF8, RNU1-108P, MIER2, PFKFB3-AS1, HROB, TTYH1, ORC4, CAMSAP2, PFN4, ARHGEF19, SINHCAF, NKX2-1, C4orf36, VASH1, L3MBTL4,
COPS4, ENSG00000283321, ENSG00000250644, CBX7, NR3C2, MIMT1, IARS2, SLK, CDC42EP4, FLII, XKR4-AS1, ZNF439, LINC01762, ENSG00000274316, EXOSC5, CASKIN2, CDC23, LOH12CR2, ENSG00000214900, PSME3, ENSG00000279114, AC100778.3, SSBP4, PSMA4, ZNF180,
FANCE, RRAGB, AC018809.1, AC005288.1, SMPD4BP, GTPBP6, GPER1, SFXN3, SLC60A1, DPYD, H3Y1, TANGO2, ILF2, RNF2, TRAPPC2B, E4F1, NDUFA2, KIRREL3-AS3, ENSG00000235338, ZBTB11-AS1, TMEM91, ENSG00000261395, EMC2, AZGP1, AC013762.1,
ENSG00000254692, GAR1, TYMS, ENSG00000242686, SRSF9, LEF1-AS1, KCTD6, AP000640.1, CDHR2, LNX2, RNF126, ZFHX2, DLEU2, NRAS, RPL23AP7, GTSE1, GRIP2, REST, CYSRT1, ENSG00000228175, ZNF134, MORN4, NSMCE3, AC021683.1, TMEM50A,
CANT1, ADRA2B, AL137856.1, HIPK2, MELK, TMEM65, ZDHHC9, ENSG00000280571, AC087518.1, ENSG00000236105, DHX57, DYRK3-AS1, CARD19, ENSG00000268889, FBN1, ARHGAP32, TTC5, MAPRE2, COL8A2, HERC1, RRAGD, KLHL30, RUBCN, NICN1, FGF8,
PLD1, NOD2, ZNF512, CD302, ZP1, AC114488.3, ENSG00000235102, ENSG00000223631, DBF4, TMEM200A, TMPOP2, IFRD2, SLC29A1, PLD3, TNRC6C-AS1, C9orf43, FBXO9, WASHC5, EIF2B5, IER5, STK16, ENSG00000258285, SDC3, SLC39A7, MT-TF,
ENSG00000225076, MT1A, GK, ADAM19, C6orf120, ENSG00000255123, ASB5, INTS8, SPA17, PDLIM5, EPHA7, ENSG00000267312, NUCB1-AS1, TRIM16L, CCNYL2, ZCCHC8, Vault-3, GRB14, ACTR1B, GPATCH2, AL161785.3, B3GAT1-DT, BAK1, AFF1, NRP2,
PCSK7, LOC105371279, ENSG00000259084, GTF3C2, MIR6860, RPS13, AC100810.3, CEP120, ENSG00000280744, TRAP1, MRFAP1, CCDC142, CASD1, KCNH4, CREB3L3, KAT8, ENSG00000274845, CR559946.1, ZNF559-ZNF177, DLX4, HSPA1B, SLC41A3, TMCC1, CDHR1, KCTD8,
AC090826.2, ZDHHC17, ADGRG7, PNPLA4, CYP2AB1P, RNASET2, SLC25A3, ENSG00000245768, ENSG00000257254, TAF6L, SSTR1, WDR46, ANKRD42, RPS10, MIR1976, AP001619.1, TSPEAR-AS1, RBM14-RBM4, NAT9, MIR4309, BMERB1, ENSG00000205361, SELENOS, C19orf53, LRRFIP1,
CNIH1, AHCY, LOC124905013, SULT6B1, PTPN23, AC026471.1, SHLD2P1, MME, STYXL1, CLK3, NHLRC1, POLM, GPATCH2L, PPP3CB, RPS6KB1, MYH9, ENSG00000223635, AC009509.2, BCOR, CCDC28A-AS1, ENSG00000274874, SCP2, HSPB2, FOXP1, TFR2,
ERCC3, DHRS9, PNOC, SMARCA2, DNAJC14, CCDC85C, CORO7-PAM16, ENSG00000259425, HSPA5, HPCAL1, ENSG00000279900, RNF224, SLC41A2, ENSG00000245910, BIRC3, SEC24C, Z93930.2, AC092117.1, C4orf46, MINDY2-DT, LOC101927708, NXPH3, FOSL2, NDUFA5, SETD6,
KRTAP4-6, TMEM170A, LINC01531, TAMM41, ENSG00000232117, FAM149B1, RNVU1-22, CORO1B, SCFD1, ENSG00000258404, MND1, TRIM65, ENSG00000262903, LOC105371062, SNHG21, CAMLG, TTC22, UBA1, DCDC1, HNRNPK, NDUFB3, ENSG00000266575, DPF2, ENSG00000269749, POP5,
ZNF587, RTL10, ATL1, ILF3, RBM24, HAUS6, GUSBP1, ENSG00000278822, ADPRS, LIF-AS2, H3C1, LTA4H, DHRS4L2, ARHGAP30, SYCN, GCFC2, ERMN, ROCK2, LIPC-AS1, AL135902.2, ENSG00000264458, LINC02875, ENSG00000235501, PHGDH, VPS26BP1,
LDC1P, LINC02525, MYH14, DKC1, AC015878.2, DNAAF10, HIRA, C8orf76, COPZ2, XAB2, MCUB, GSTM3, RNF130, AC099811.5, MT-TC, ASF1B, KCTD12, ENSG00000229970, LINC00933, TBCK, FBXL16, INGX, CLK1, UBL7, SAMD11,
LOC105372295, ENSG00000205464, AC025244.1, NOS3, MT-TL1, DEPDC4, G6PC3, RNF139, TWIST1, SDHD, ELMO2, ZNFX1, NHP2, RNA5SP242, B4GALT1, ZNF764, ENSG00000181135, KRTAP10-6, CYP51A1-AS1, ZNF316, RPL26L1-AS1, SLC36A3, ENSG00000267325, F7, FOXJ2,
CALML4, ENSG00000234775, SEPTIN10, C1QL3, IKZF5, ENSG00000261202, SURF1, ERN2, SIX1, AC020659.2, PPFIA4, SHC4, DIRC3, VTRNA2-1, LOC338694, KLHL2, AGBL5-AS1, EPS8L1, MIR153-1, NPM2, C19orf44, SYNCRIP, AL359878.1, ZNF816, AC096536.2,
ENSG00000242198, ENSG00000254497, ENSG00000256151, ARHGAP6, C1orf167, RAPGEF4, ENSG00000215785, LINC02898, SLC16A10, PTGES3, ENSG00000169662, NRM, ENSG00000266441, CLSPN, CCDC3, LARP1, LLGL2, CD8A, TMEM234, MRGPRF, HSH2D, CEMIP, CACTIN, EXT2, ZNF281,
MLKL, LIF-AS1, AC068580.1, EVI5, OSGEPL1-AS1, MED16, HIBCH, CCDC110, PARS2, ENSG00000248491, LRRC2-AS1, CMPK1, TSHR, ENSG00000105793, USF1, ANKRD20A18P, CDK1, TMEFF2, SCUBE3, CNGA1, SNUPN, H2BC16P, CDKL1, RGS2, AC015802.4,
TEAD2, RAE1, AL645608.8, ZAR1, LHFPL6, AKAP9, AP003419.3, LINC01778, ENSA, CHURC1, MEGF11, FOXO1, ENSG00000254670, AC245014.1, ARL1, ZNF570, TTLL11, FRMD6-AS1, TBX3, DCUN1D1, AGO2, FBXO28, NF2, PRRG3, SGSH,
AC005342.1, ENSG00000238045, POU2F2, LHX3, GALE, PTPRCAP, IL19, FBXO27, FAF2, COA3, AC051619.7, CIRBP, BET1L, CDCA5, DCSTAMP, PTPRA, TMSB10, SAG, ASS1, HCG25, STXBP4, HRH1, BLZF1, RN7SKP91, ZNF892,
AL049541.1, BRD10, TMEM60, LOC124900375, ZNF182, ILRUN, EIF2AK1, AC137590.2, ZMYND10, HCG9, ST20-MTHFS, MPC1, MYL12B, COQ4, KPNA1, DDX11L10, CATSPERD, VAMP1, SYCP2, SLC25A13, ADGRA3, TP53TG1, MAP2, SGSM2, AL354892.1,
NOL3, RERE, MBD5, UPF1, TPT1, NPC1L1, GABARAPL1, MIR4462, ENSG00000230124, PLK4, RPL7L1, FAR2P2, OTUD1, UBL5, IQCE, CTDSP2, GNRHR2, CES2, ENSG00000249773, WNT3, SPAG4, RNASEK, POU3F2, MAT2A, LURAP1L-AS1,
ENSG00000226644, ENSG00000240063, RBM7, PRKCB, SLC22A4, COX10-DT, MYRIP, ZNF593, TWSG1, SELENOM, CNOT6L, ELOC, P2RX5, CRYBB2P1, SERAC1, COA8, GTF2IRD1, LANCL1, ANXA2R-AS1, DOCK11, RPL23AP21, ENSG00000250900, RNU1-5P, PPIP5K2, RNY3,
ENSG00000266202, TIMM23, MRPS2, TMEM263, MAP3K9-DT, HDAC8, TMEM272, AC116025.2, ENSG00000260352, ZBED8L, CACNB3, MSC-AS1, IAH1, MIR600HG, NDUFV2-AS1, AKAP13, ZNF252P-AS1, UICLM, RNF14, AC005224.1, SNORA3A, HMOX2, COL20A1, ADGRE2, C6orf52,
ZFTRAF1, IFT172, IL4I1, NUP62CL, ENSG00000255790, ENSG00000213443, FAM89B, COPS6, ENSG00000254762, ARL16, THRB, TAB3, ENSG00000276185, RCC2-AS1, GINS3, TMEM38A, ERLN, GOLGA6A, NEDD8-MDP1, TLK1, ENSG00000179038, ENSG00000253445, SENP1, TULP3, AC074099.1,
ENSG00000262434, TSPAN12, STEAP3, SPRED3, CD72, CCDC175, BACH2, RNF166, LOC105377329, FKRP, SLC27A4, UXS1, SYMPK, GDF9, MKNK2, DENND3-AS1, AC092574.2, PNN, RPS16, SUCLG1, AC022146.2, RNA5SP321, MYH10, EP400P1, ENSG00000260101,
SMIM45, LOC107984643, AK4, RAB4B, CCDC92B, ENSG00000258999, TFDP2, HIVEP2, KLK11, ENSG00000261220, CCL20, LOC105372480, ENSG00000204685, NIFKP7, NCBP2AS2, AC074286.1, AL138831.2, TNS2-AS1, CEP78, AC073046.1, UBE2V1, MRPS33, ENTREP3, SLC39A13-AS1, AC012506.2,
NAV1, ENSG00000282996, TMEM248, SNORD54, RNF40, CYP4B1, FBXO34-AS1, MIR3665, ENSG00000267120, LINC02028, ENSG00000227706, PABIR1, NDUFS6, POLRMTP1, SMC2, YPEL1, GOLGA2, AC144836.1, CPED1, EBLN3P, PPP2R2D, PCDH1, KRT17P3, NPTN, ZNF655,
PRUNE2, ENSG00000281325, LINC02011, RAB40B, IER3, TOMM22, GUCY1A2, MIR4521, EGFR-AS1, ZNF143-AS1, PSMA3-AS1, ADK, ZNF138, FSTL3, ASCC3, SELENOK, AGGF1, GPCPD1, ENSG00000273948, MAPK10, PRCP, RANBP3-DT, DGKH, ENSG00000258568, FGD4,
ANGPTL2, ENSG00000275944, CS, ENSG00000260549, CCDC121, RASSF5, SLC25A1, AGK-DT, NAPB, CFAP20, ITGA1, CHST12, H4C5, TSEN34, ENSG00000261575, ENSG00000265342, RBBP5, IFITM3P2, EFNA3, CUL7, MUL1, BMI1, TMEM106B, SPAG7, ATG2A,
LTO1, ENSG00000004866, DMAP1, INSM1, AC104187.1, IFI27L1, ENSG00000283179, CYLD-AS1, SNORA11B, SH3GL3, MAN1B1-DT, ENSG00000249069, POMGNT2, BRIP1, MAP1LC3B2, TMCO6, ENSG00000230021, APP-DT, MIR6815, UNC79, ARRDC4, NUTM2A-AS1, CCDC136, GIHCG, CSNK1G1,
NAT1, ZNF781, TBX21, VCF2, TANC1, PTGER3, CUTA, ENSG00000276089, PRAMENP, TAP2, SFMBT1, HPX, NQO1-DT, CORO7, PRRC1, HLA-L, ECHDC3, MRPS16, LINC02872, MIR4479, KIRREL3, SLC9A1, ENSG00000280426, MBTPS1, SLC35E1,
ERAS, PPP2R5D, DHRS7, ENSG00000235717, ENSG00000258560, RASD2, HOXA7, USO1, SFXN4, RNF217, KCNIP2, RNU6-826P, IGF2BP2, PPP1R1C, TELO2, CRMP1, DPYSL2, ENSG00000257497, AL355075.3, AC103925.1, JARID2, OPLAH, B3GAT3, NUFIP2, PDIA4,
GPX3, SCRT2, ENSG00000267348, CA2, CYTH4, XKR9, PDE8B, LINC01257, NOP2, PLEKHF1, TMEM250, BAZ2B, PLEKHB2, AC020978.4, XRRA1, UBA52, LOC100128079, ALPL, SLC28A2-AS1, WDR81, NT5C, TBC1D17, RPS4X, AL139807.1, AKIP1,
CFAP418-AS1, KCNG3, DUSP7, TEKT1, MIR762HG, ENSG00000269961, ZNF121, ACOT11, SUPV3L1, TAGLN2, ARNT, ZNF286A, PPM1F, ABCC12, SARS1, FABP3, UAP1, GFY, FXR1, CDCA7, LRWD1, PSTK, GHDC, SMKR1, ENSG00000272081,
FERMT2, NEMP2-DT, NINL, EXOC3L4, ENSG00000264187, ASCL2, ADRM1, HACD2, CXXC5-AS1, AL031432.3, HERPUD2, NFE2L3, IKBIP, TCF3, CMTM8, Z98884.1, ZNF843, ATG12, KCTD21-AS1, ENSG00000267110, ZC3H11A, PIGV, AL139286.2, RILPL2, CIRSR,
ENSG00000254979, DYRK4, TRAJ57, ENSG00000253374, AC068418.1, PIP4K2C, CCDC177, MIR7845, SOX12, STOX2, ENSG00000267287, CFTR-AS2, EOLA1, DNAJC30, MIR3199-2, SLC29A2, ZNF566, ENSG00000197912, MRC2, JAKMIP2, SLC17A7, PHB2, RTEL1, PPFIBP1, PPAN-P2RY11,
FAM76B, ANKS1B, SUMO1, ZNF569, THAP7, FBXO15, PCED1A, COXFA4L2, RTL8B, ZNF680, AL162595.2, MMP15, MAN1A2, AC023421.2, RAB35, LOC124903784, AC074032.1, MRPL12, ACTMAP, INKA2, ERP29, B3GALT6, PYM1, LINC01704, MIR3188,
LINC02774, RFC2, SPAG17, AL135960.1, OCIAD2, HDAC2, ZNF813, PPP1CC, PTOV1, MPV17L2, RNA5SP75, PAIP2, CDC42EP3, AL132712.1, SLC38A2, TRIM62, SIK2, CRADD, ANK3, AC108681.1, PIGH, AL354919.2, ENSG00000204709, SGO2, ENSG00000248275,
AC245140.2, ZXDC, CYTH3, ZBTB35, AKT1, LINC02981, AC233280.1, RPL11, ENSG00000279602, GPR17, ENSG00000255921, CISTR, AC104151.1, UBR5, ENSG00000261303, CHORDC1, HECW1, AC084346.1, TSG101, MT-TD, BLCAP, ENSG00000144455, ZC3H12C, OVCA2, AC005261.2,
MST1, ENSG00000280671, ADAM22, MMADHC, ADORA2A, DDX60, C9orf78, ENSG00000277511, CFAP263, APOBEC3D, MKI67, NELFCD, DCTN5, BLOC1S6, CDIPTOSP, RNU6-9, ENSG00000259115, C14orf132, VPS35, LINC02957, STKLD1, DPH3, C22orf39, UHRF1, CNTFR-AS1,
ARHGDIG, PCSK6, CENPX, LOC124903931, CENPO, PRKAB1-AS1, IL12A, ENSG00000197099, RPL18A, HEATR6, NUCKS1, TMX1, ENSG00000280365, DAP3, MTCO2P4, KATNA1, INTS2, ENSG00000259687, ENSG00000228350, MED14, PDGFC, CTNNB1, MARF1, MIR4522, CPEB1-AS1,
SRP14-DT, TRIM23, RNF144A, LOC101928450, KCNQ4, HMGCS1, KCNT1, FBXO3, ZNF8, VAMP8, ST3GAL3, LAMP3, ENSG00000271849, CHCHD2, TYMP, FSIP1, TIMM10, ZC3H15, AC023813.3, MIR142HG, ZC3H12D, WDR5, ENSG00000269303, KIFAP3, TRBJ2-5,
SEMA4F, SCUBE2, FAM13B, CCN3, AC093843.1, MYO9B, ENSG00000253618, ENSG00000226355, UBL4A, KLHL32, AC009950.1, LOC101928499, ZBTB8B, GIMAP2, MIR376A1, ZFP3-DT, ERMAP, TOLLIP-DT, LOC105370941, KATNB1, PNRC2, MGLL, IFT27, LASP1, RC3H2,
WSCD2, WDR55, BANK1, TKFC, ENSG00000228780, ENSG00000269403, GPRC5B, ENSG00000174840, CD59, AOPEP, SEPTIN12, CCDC85A, MLF1-DT, SCAMP3, GOSR1, PITPNC1, ASXL1, HDGF, GPR137, MBNL1, ENSG00000271307, MSH2, ZNF333, HM13-AS1, ENSG00000237118,
EEF1A1P23, RTN2, SLCO4A1-AS1, LINC01366, LINC03146, PLXNA3, ENSG00000259132, TPST1, AL139412.1, DGKE, RN7SKP107, FCMR, ENSG00000257839, TAB1, BRSK1, ENSG00000278330, DENND4C, POLR2F-AS1, FCF1, ENSG00000283580, PARP1, MFSD2A, SNHG17, ENSG00000233664, ZDHHC24,
DDX28, EPRS1, LMF1-AS1, PEDS1-UBE2V1, FREM1, TREML4, BTBD2, LOC101927344, SSPN-AS1, SMPDL3A, HTRA2, JADE2, AL663074.1, AC129492.2, SBNO2, TYW1, PCSK5, SRPK1, CDADC1, LINC01890, SPATS2L, BRD1, ENSG00000257489, AAK1, SLC25A33,
HIF1AN, ABTB3, CREB1, ZFYVE1, ATP6V1A, MIR150, CHMP1B, LOC127814295, RLIM, HYPK, OVOS2P, ENSG00000258881, IL11, SEMA4G, MIR3928, PASK, SMIM20, DPY19L2P2, ENSG00000278948, ACTN2, PIM1, CNKSR3, MIR7155, APOL3, B3GALT9,
AC020922.4, PECR, IQSEC1, IFT74, ENSG00000223725, MAN2C1, LOC105379342, DICER1-AS1, DENND6A-DT, ABRAXAS2, USP34, MCCC1, UNKL, GPRASP1, LINC01451, PDIA5, SLC25A11, ENSG00000232022, MIR4435-2, DENND3, ENSG00000267282, CCT3, LIX1L, PHKB, TSSC2,
TRMO, TMEM258, APC, H2BC11, EIF6, RAB30-DT, NXT2, ZNF525, RAB19, DUSP3, LINC02043, TMEM150B, TWNK, ENSG00000256007, LINC01498, LINC01275, SNORD49A, LRP5, TMX4, ENSG00000220949, CCND1, WDR33, SIPA1L1, ZBTB16, KREMEN2,
DCTN6, TH2LCRR, HCFC1, MYL4, FAM120C, ADAMTS3, ENSG00000272053, MIEF2, CFLAR, ATP6V0A2, PIGA, ENSG00000231916, SAC3D1, PGAM1, ENSG00000233058, TBCA, VPS52, DUS2, CMTM4, ITPR1, WNT7B, RAP1B, P2RX6, LONP2, CLEC2L,
USP38, LINC00102, ZBTB4, MRPL47, ENSG00000273340, HCG15, PRSS21, HEMK2, ENSG00000273998, QTRT2, MRPL35, BAIAP2, ENSG00000244167, PPP1R27, ARHGAP45, MIR5684, TMEM126A, MOSMO, MORN2, PPM1K-DT, ZNF311, SELENOV, ENSG00000259899, LRRC27, TNKS2-DT,
TADA2B, BTBD10, SNORD13P3, SUGCT-AS1, PCDH9, VEZT, PTPN7, ENSG00000272894, WHSC1L2P, DTWD2, C10orf143, COQ5, SLC2A1, ZSCAN31, RPS6KA4, PPP1R3B, ZNF521, AC118344.1, SPECC1P2, H2AC20, ITPRID2, PHF8, ENSG00000279708, PARL, PIGZ
